GO term: pre-B cell differentiation
Species: Canis lupus familiaris
Database: Gene Ontology annotations
Description: The process in which a precursor cell type acquires the specialized features of a pre-B cell. Pre-B cells follow the pro-B cell stage of immature B cell differentiation and undergo rearrangement of heavy chain V, D, and J gene segments.
Identifier: GO:0002329
Synonyms: pre-B lymphocyte differentiation
Parent terms: is a immature B cell differentiation
Child terms with annotated genes: pre-B cell allelic exclusion (3)
Aspect: biological process
Evidence codes: IEA electronic annotation

Genes annotated directly (2):
- ATP11C (ATPase phospholipid transporting 11C): involved in, IEA
- LRRC8A (leucine rich repeat containing 8 VRAC subunit A): involved in, IEA

Further genes annotated to more specific terms (3):
ATM, RAG1, RAG2
